methoxyflurane
Homo sapiens, DrugCentral

Targets (17):
- GABRB2 (gamma-aminobutyric acid type A receptor subunit beta2): positive modulator; mechanism of action; ion channel
- GLRA1 (glycine receptor alpha 1): agonist; mechanism of action; ion channel
- GABRA4 (gamma-aminobutyric acid type A receptor subunit alpha4): positive modulator; mechanism of action; ion channel
- GABRA1 (gamma-aminobutyric acid type A receptor subunit alpha1): positive modulator; mechanism of action; ion channel
- GABRD (gamma-aminobutyric acid type A receptor subunit delta): positive modulator; mechanism of action; ion channel
- GABRG2 (gamma-aminobutyric acid type A receptor subunit gamma2): positive modulator; mechanism of action; ion channel
- GABRQ (gamma-aminobutyric acid type A receptor subunit theta): positive modulator; mechanism of action; ion channel
- GABRA5 (gamma-aminobutyric acid type A receptor subunit alpha5): positive modulator; mechanism of action; ion channel
- GABRA2 (gamma-aminobutyric acid type A receptor subunit alpha2): positive modulator; mechanism of action; ion channel
- GABRG1 (gamma-aminobutyric acid type A receptor subunit gamma1): positive modulator; mechanism of action; ion channel
- GABRE (gamma-aminobutyric acid type A receptor subunit epsilon): positive modulator; mechanism of action; ion channel
- GABRP (gamma-aminobutyric acid type A receptor subunit pi): positive modulator; mechanism of action; ion channel
- GABRB3 (gamma-aminobutyric acid type A receptor subunit beta3): positive modulator; mechanism of action; ion channel
- GABRA3 (gamma-aminobutyric acid type A receptor subunit alpha3): positive modulator; mechanism of action; ion channel
- GABRA6 (gamma-aminobutyric acid type A receptor subunit alpha6): positive modulator; mechanism of action; ion channel
- GABRB1 (gamma-aminobutyric acid type A receptor subunit beta1): positive modulator; mechanism of action; ion channel
- GABRG3 (gamma-aminobutyric acid type A receptor subunit gamma3): positive modulator; mechanism of action; ion channel
